Organism: Homo sapiens
Source: Enrichr library DisGeNET
Set type: genes associated with a disease
Resource: https://www.disgenet.org

Genes (16):
- TUBB3 (tubulin beta 3 class III)
- SOD1 (superoxide dismutase 1)
- SDHAF2 (succinate dehydrogenase complex assembly factor 2)
- TRPV4 (transient receptor potential cation channel subfamily V member 4)
- SLC52A3 (solute carrier family 52 member 3)
- SDHC (succinate dehydrogenase complex subunit C)
- TRIM2 (tripartite motif containing 2)
- PMP22 (peripheral myelin protein 22)
- DKK1 (dickkopf Wnt signaling pathway inhibitor 1)
- MTMR2 (myotubularin related protein 2)
- GDAP1 (ganglioside induced differentiation associated protein 1)
- DCTN1 (dynactin subunit 1)
- SDHD (succinate dehydrogenase complex subunit D)
- MYCN (MYCN proto-oncogene, bHLH transcription factor)
- MATR3 (matrin 3)
- SLC5A7 (solute carrier family 5 member 7)

Set: Vocal Cord Paralysis
